# positive regulation of otic vesicle morphogenesis

Organism: Rattus norvegicus
Source: Gene Ontology annotations
Aspect: biological process
Evidence codes: IEA electronic annotation; ISO sequence orthology

Any process that activates or increases the frequency, rate or extent of otic vesicle morphogenesis.

Genes annotated directly (1):
- Stox1 (storkhead box 1): involved in, IEA; ISO

Identifier: GO:1904120
Synonyms: up regulation of otic vesicle morphogenesis; up-regulation of otic vesicle morphogenesis; upregulation of otic vesicle morphogenesis
Parent terms: is a positive regulation of animal organ morphogenesis; is a regulation of otic vesicle morphogenesis; is a positive regulation of morphogenesis of an epithelium
Regulates: positively regulates otic vesicle morphogenesis
